# Brd7 (bromodomain containing 7)

Organism: Mus musculus
Source: ChIP-Atlas target genes
Method: ChIP-seq peaks within 1 kb of the transcription start site, averaged over public experiments; at most 1,000 genes are listed

Genes ranked by mean peak score (21):
Zfpm1 Garnl3 Zfp78 Tmem87b Ccdc9 Relb Slc29a4 B4galt5 Ppp2r5c Brat1 LOC114841036 Fkbp2 Klf16 Wipi1 Ell Carm1 Txnrd3 Reep6 Pcsk4 Med16 Hey1
